Organism: Homo sapiens
Source: ENCORI (starBase), predicted sites supported by Argonaute CLIP-seq

Targets (1715):
FNDC3A, NID2, H2AJ, FAR1, SKAP2, SACS, SNRK, GJA1, STK38L, ZBTB26, MON2, JARID2, ZNF660, E2F7, FNBP1, RAB23, HYCC2, QSER1, ERBIN, GNB1, GALNT7, SMC2, CDC42SE2, RESF1, PTTG1IP,
PDS5B, LAMC1, SKI, TGFBR2, DYNC2H1, ARHGAP17, C9orf72, IP6K2, PRKDC, NDUFA9, UBN2, CHML, HNRNPK, TMEM109, ZC3H14, HTATIP2, CPEB3, LPGAT1, TXNDC5, RARB, CPNE3, NID1, TCIM, MLEC, ACAP2,
ZNF680, GRK6, EWSR1, CCDC126, ZNF800, MESD, GXYLT1, CHIC1, ORMDL1, SMC5, KIF5B, SEMA6D, LRRC58, HMGA2, WDR26, PPP3CA, REV3L, SLC39A1, ADAMTS19, NKAPD1, SPRY4, ZNRF2, TSPAN7, DDB1, CEP170,
CSNK2A1, TUBA1A, DYRK1A, KIF21A, AP1S2, SOCS5, ZNF267, RCOR1, IPO7, LATS1, BNC1, SALL1, GRPEL2, MAPK6, VPS41, ZMYND11, IL33, OTUD4, GOLT1B, ADGRF5, MBD2, PTPRK, USP31, SRP72, RUFY3,
MTMR2, REPS2, GOPC, BAZ1A, ZNF134, UBR5, KIAA1328, HS6ST2, CCND2, TRIM65, BMPR1B, ARK2N, PRPF38B, NCOA4, SFT2D3, DDX6, TMF1, HDAC2, IMPACT, TAF11, ZBED3, NIPBL, FOXP1, NT5C3A, PPP1R1B,
METTL21A, ELF2, DNM3, ASAP2, TRIM4, HHEX, NEO1, AFF1, ZWINT, ACAD11, TRIM71, SPRTN, RRM2B, ZFHX4, SPTBN1, PURB, FBXL5, GPR107, PDCD10, SCO1, RFX7, NCAM1, FAM76B, CHMP4B, TPM3,
TRIM2, EIF1AX, NAPB, FREM2, FAM120A, BTBD1, UQCR11, PLSCR4, CDK17, TP53INP1, PPP2CA, SGPL1, PDK4, GRAMD2B, DCP1A, FEM1B, DR1, ERAP1, PRUNE1, ITPRIPL2, IGF2BP1, PPP1R8, RBM8A, CTC1, COG5,
IRAK1, CETN3, CREBZF, SERINC3, API5, EVI5, MAP1LC3B, CALM2, PRNP, HNRNPUL2, PTPRJ, LMAN1, EIF4G3, SLAIN2, STAU2, RPS6KB1, NUP50, TRIM59, HSPB7, FSTL1, IGF2, MS4A1, SEPTIN11, MFF, ACVR1,
POLR2M, TRNT1, ZNF708, ZMIZ1, MAGEF1, RBM12B, PPP2R5A, FNDC3B, ARHGEF17, STC1, SLC25A36, SEC24A, GUCD1, NR4A2, SLC2A13, ACTG1, NFIX, CHRM3, LDAF1, CABLES1, DCAF12, ENOPH1, TNRC6B, TNRC6A, ARPC5,
PNMA8A, PPP2R2A, CCND1, ZNF365, MET, DAAM1, ARL5A, KIF23, STIM2, MDM4, SPTLC1, ZRANB2, PRKAA1, HMGB1, PHTF2, NIPA1, RSF1, PDCD2, B2M, PDE3A, CDC7, SLC37A3, GOLGA1, AICDA, PPP6R3,
NUDCD2, UBE3C, ANKRD52, HECA, BCL2L2, ARHGEF18, STARD13, CCR7, FRMD8, SEH1L, SENP8, ELF3, FMR1, MFHAS1, PDIA6, YWHAE, PPM1D, DDX3X, FUT9, RPL37, C1orf21, SMARCAD1, CREBL2, PPP2CB, DDX17,
SNTB2, HSPA13, SAV1, XPO5, MOB4, USP14, GPX8, FARP1, GOLGA2, ASPH, TNFSF11, CHPT1, AQP4, UBE4A, SPAG1, MARCHF6, ADAM10, MRPS25, SPTSSA, FSAF1, NUS1, ITGA1, ARL6IP6, DHX40, NDUFB5,
IRF1, USP9X, PRDM1, USP47, ACLY, SAE1, FYCO1, CAMSAP1, MTPN, EDEM3, GIMAP8, HDGFL3, FEM1C, DENR, USP8, UQCRFS1, HNRNPH1, CENPK, ELOVL4, LEPROT, PIK3C2A, CACNB4, SIKE1, SLC16A1, SH3BGRL3,
PTGIS, MYO5A, IL10RB, KDM5A, LARP4, BRWD3, CARF, CTNND1, RELN, MAP3K1, TPPP, VXN, CBX3, TSPAN13, MED13L, SRPK2, ATP7A, FZD5, TFRC, COL12A1, ATAD2, STAU1, SPARC, PUM2, MSMO1,
PURA, CLK1, NIPSNAP3A, NEMP1, PPM1B, ZFHX3, LIMA1, TASOR2, FZD4, WDR82, ZNF148, TRPS1, CALM1, TMEM123, TRIM24, AZIN1, CHDH, ZNF225, RMI2, NFIL3, EPHA2, C5orf15, RHOF, CENPQ, SH3PXD2B,
SPTLC2, JUN, NSUN4, SLC22A3, FGB, MYSM1, IDS, GOLGA3, CERS6, WIPF1, ZNF92, CYP20A1, PTP4A1, CITED2, SEM1, TRIM23, RIT1, SWAP70, AMMECR1L, ACVR2B, LDLRAD4, TARDBP, GOLM2, CDV3, MBNL2,
RICTOR, DCUN1D1, FAM219B, ADAR, DDX3Y, MMD, AP001931.2, BCOR, DCBLD2, HOOK1, GPATCH8, GNG2, SLC12A7, IFNGR2, DST, RAP1GAP2, SLC6A9, L3MBTL3, KBTBD6, WDR36, AHNAK, KCTD12, CASP3, RRAGA, TLE4,
AP002990.1, OLR1, ENC1, GNA13, ARRDC3, MRPL35, GORASP2, MAP4K4, ZNF292, TUBB2B, KLF3, MAPK1IP1L, VTA1, DIP2B, FJX1, LIN7C, STAM, SLC6A6, ZNG1F, RO60, GALNT1, ZNF326, BRWD1, KIF3A, CAPZA1,
MATR3, PBK, LACC1, ETV5, ELOVL5, ATG2B, ODR4, LAPTM4B, ATXN3, CCDC50, WASHC4, COX20, EPAS1, RPS6KA3, COPG1, TYK2, AKAP12, EGFR, DNM1L, CHIC2, GJC1, CBLN2, TP53I11, THBS1, E2F5,
KAT6A, AAK1, VPS50, GATA4, ARNT2, ARFGEF1, HSPB8, GOLM1, HYCC1, PEX13, ACTR3, RNMT, NPHP3-ACAD11, RFTN2, H2AZ2, TIAL1, PPIF, NR2F2, PTAR1, BET1L, ATP2B1, MSH6, AL358472.7, SLC36A1, DCPH1,
TEAD1, BTN2A1, UBE2J1, KBTBD8, BASP1, ABHD17C, MCC, ARL8B, BRI3BP, SMAD3, BPNT2, OSBP, NOL4L, TM9SF3, RAD18, DIDO1, MIGA1, HECW2, FGF2, PREP, VPS29, UQCC1, CALU, KCNIP2, GNPNAT1,
IFI44, ICMT, SNX5, WDR4, NIN, TMEM245, NEDD4, MAPK1, SYNM, ACER2, NCEH1, GIT2, INTS2, FBN1, GASK1B, KDELR2, CAMK4, BNIP2, FKBP14, CD44, C4orf46, IFIT1, FUBP3, GDI2, MID1IP1,
ATAD1, TECRL, ZNF678, PDE1C, MRGPRF, AXIN2, NUFIP2, RORB, CAV2, NOTCH2, ZNF644, CLDND1, MRPL9, TMEM161B, SPHKAP, ZNF304, JADE1, GPBP1, AGPAT5, ARL2BP, MEF2C, TNFRSF21, UBQLN2, TIMP2, DCTN4,
ATF1, ATXN1, ATP7B, CSNK1G3, EHBP1, TSLIG3A, GRIA4, AGFG1, NF1, LMNB2, TMTC2, H3-3B, SNX10, SLC4A7, DDX55, ZBTB41, INS-IGF2, CD2AP, NFIA, KIDINS220, AKT1, AFDN, KIAA1549, SMARCA2, MPEG1,
MYOZ2, SSH1, PLEKHH1, OSBPL11, AHR, MARCKSL1, UGP2, AC132217.2, AP000295.1, SCOC, HIPK1, HNRNPU, BACH1, FGG, FBXL3, RBM33, ARMC8, ABHD13, XPO1, ZNF254, CFAP97, NT5DC3, ZNF714, CPLANE1, REEP3,
MKX, MEX3C, TTYH3, DUSP2, NCR3LG1, TMX1, MAT2B, ZCCHC4, HEXIM1, HMGN1, ALPL, PEG10, TMEM167A, DDHD1, SCAMP1, AGPS, GANAB, PI15, BMAL2, ZNF609, CD47, ARMC1, COMMD6, JAGN1, DPY19L3,
DOCK9, PPARG, RHPN2, SNAP91, CYBRD1, NUDT21, FKBP1A, FOXK1, TIAM1, KIAA0930, PPP1R15B, SLC71A1, TMX3, SUV39H2, KCTD20, C1orf52, MINK1, RAPH1, GLRB, SH3BGRL, TXN, MED10, CASP2, ERI1, TMX4,
HNRNPA3, RAB32, AKAP11, IPO5, SPAST, ZNF200, KLHL15, SEC62, ORC4, SPIN1, CD164, RNF213, WTAP, STX17, PRDM15, ENSA, COBLL1, EFR3A, NNT, LASP1, E2F2, GRWD1, ARF6, FYTTD1, NSL1,
MLLT10, PTPN2, TRIM33, HSPA2, F2R, PTBP3, FOXO1, ITGB8, MTR, HK2, CENPN, DHX15, RNF34, DOCK1, CNST, CPSF6, ATG16L1, ESYT2, MOGS, MBNL1, FNBP1L, ZMAT3, SCAF11, FAM234B, ILF2,
YPEL2, ZNRF1, TNC, PLEKHB2, TTC3, BAZ1B, SLC7A11, SASS6, HP1BP3, STK17B, SEC24D, CHL1, WARS1, TMOD3, PMP2, PIK3R1, TSC22D2, SNX30, SHISA5, RDX, PJA2, RBM41, LRP1, CDC50A, RBM12,
APPBP2, CCPG1, JDP2, TENT5A, FAM3C, CXCR4, MRPL19, GTF2A1, BCAT1, SRSF2, BMI1, TOMM20, PROCR, RHOBTB3, STAG1, TOR1AIP2, BEND6, ZMYM2, IPMK, ANXA2, EPS15, SUMO3, SLC35E1, OSGIN2, TWIST1,
UBE2D2, DCUN1D4, ONECUT2, ARHGAP5, HSP90B1, ERH, MPDZ, RTN4, SCARB2, MAB21L1, ZNF521, PABPC1, ZBTB11, ABCE1, AC118553.2, PCDHAC1, CAPN2, SMIM14, FRS2, USP6NL, IL6ST, CRISPLD1, KPNA1, F3, NKIRAS1,
NEXMIF, SNIP1, GABRG2, PAM, ATAD5, MMS22L, ARMCX5-GPRASP2, SPAG16, PALS1, PTEN, NHLRC3, CLIC4, HMGCS1, DOCK4, ZIC5, DESI2, CCSER2, RTF1, GIGYF1, SPATA2, ACP1, SESN3, ADAM9, LRP6, MFN1,
ACBD5, C18orf54, NCKAP1, TSHZ1, SAR1A, CPEB4, CCL2, FAM193B, CRYZ, SAMD9L, ERICH3, ITM2A, OPN3, WWC1, ZBTB14, CYP1B1, ERO1A, SLC38A2, LIN28B, PAFAH1B1, KBTBD2, FRMD6, GNL3, TENT4B, ZBTB6,
SLC20A2, MAP2, POGZ, NHLRC2, NDRG2, SPIRE1, RAB5B, ABI3BP, XPNPEP3, DLX2, POGK, CAV1, ATP2A2, JCAD, HTR2A, AC253536.7, METAP2, CSNK1G1, CNOT6L, CHMP2B, ERBB3, TMEM132B, ZNF460, SESN1, ST6GALNAC3,
MED14, TMEM184C, LSM14A, LRRC17, CCNT2, UAP1, NET1, TFAP2A, STYX, TIPRL, SLC29A3, GET4, SOD1, ZNF276, STRN, CHSY1, PPTC7, TPP1, CDK12, ZNF107, PCMTD2, USP36, BIRC6, ABCD3, FLCN,
PPP3R1, ZDBF2, SEL1L, ANO6, JMJD1C, ACBD3, AL445524.2, FOXF2, ARL6IP5, SLC7A2, PIP4K2B, ANKS1B, SPOPL, NAA50, LMBR1, TCF12, NEMF, CAPRIN1, MTF2, TMCC1, LANCL1, RC3H2, EEF1G, CMPK1, LRRC40,
PDE4B, ACADSB, EXOC5, PTPN4, FNIP2, ZYG11B, SGPP1, FAM167A, MGAT4A, STEAP1, LARP1, RNF44, ARL5B, ENAH, PELI1, ZFX, SASH1, ALCAM, PLPP3, MED28, LRRTM2, PCDH17, RPS24, NLK, DLG1,
PATL1, CCDC117, GFRA1, PTCD3, KLHL24, KLHL3, LSM3, MRPL57, SLC38A1, BKGD, LONRF2, FXR1, ATP6V1C1, ZSWIM6, PDP2, AKIRIN1, TRNP1, CDC27, PERP, MAPRE2, DYRK2, MINPP1, NTN4, IGFBP4, BLOC1S5-TXNDC5,
AL135905.2, GZF1, MEGF9, HPCAL4, RAP2C, ERLIN2, CAMSAP2, ZFAND5, ATP8A1, SAMD8, MICU3, ASH1L, PDLIM5, KIAA1191, DNAJB14, PRPS1, DCP2, CLCN6, BAK1, PRELID3B, HNRNPA2B1, SKIC3, FTO, MASP1, ZNF10,
SETD3, COL5A2, CPEB2, SNX25, KCNE4, EIF4E3, SRL, VGLL4, ELL2, HNRNPF, FBXO45, PDIK1L, GRIA2, TERF2, UBE2W, YOD1, LCLAT1, OTULIN, RCOR3, EIF4G2, ZNF382, PWWP2A, C5orf24, DUS4L-BCAP29, SLC30A1,
RNF146, CANX, MACIR, MAP4K3, IQCJ-SCHIP1, SUB1, PUS7L, MAGT1, SLC39A10, HNRNPR, GNAL, ATRNL1, KSR2, RGS16, TNKS, IREB2, CDK6, AC087721.2, RABGAP1L, PRKACB, GPM6A, TRMU, COMMD8, B4GAT1, KRAS,
MME, FAM219A, GAS1, UMAD1, MPLKIP, APP, RBM24, EHF, VMA21, PPIG, RCAN1, DPY19L1, SEC61B, AGFG2, WDR1, BEND4, C1GALT1, VDAC2, PARP12, ICAM1, TMEM154, INPP1, TTC33, CLINT1, RNF141,
NFAT5, BCAP29, SNRNP48, HAUS3, SMC1A, HMOX1, ZKSCAN8, ALG13, BBX, PPM1A, MORF4L2, NDRG3, TNPO1, TSPYL1, PTCH1, FAM168A, CTDSPL2, SEPTIN2, CLIP3, TM4SF18, NT5C2, RPRD1A, TMA16, ZNF367, PEAK1,
YIPF5, TGFBR1, AKAP6, IKZF2, GAN, REPS1, ZZZ3, RALA, KTN1, N4BP1, RHBDL3, PDGFC, CCNL1, SETD5, FBXL18, PEF1, MGST1, PPP1R26, CUL5, ID3, IVNS1ABP, RBM47, ZBTB20, MED12L, HACD2,
HTT, SARAF, SLC12A4, ARPP19, CIAO2A, VAMP4, PON2, SEMA6A, MARCKS, PHF6, SP1, MYCBP2, PTGS2, HSBP1, PANK3, AC019117.1, IRF2BP2, ANKRD13C, TTC8, TMEM65, TMOD2, IGFBP3, CCT4, NGRN, MYCL,
CD46, PXDN, AL358113.1, SEC23IP, UBR3, KIT, TM4SF1, SLC9A1, PKN2, AVL9, SHROOM3, INO80D, COXFA4L3, EEIG1, ARL1, TRIM16, SEPTIN10, KATNAL1, FCHO2, KLF13, RDH10, DIAPH2, PPP1R13L, TPR, TBX3,
ANKIB1, TOP2B, MYO1B, MAP3K5, THOC2, FAM199X, GCC2, STEAP1B, XYLT1, KDM5B, TGIF2, SH3PXD2A, HSPA8, GABRA2, PFKP, GATA2, THUMPD1, SEPTIN7, ZNRF3, MARK3, SRRM4, ENY2, CAB39, CREBBP, MYEF2,
TRIB2, RBM17, TMEM170B, SRSF3, YTHDF3, GDA, TMEM267, DLGAP5, GDAP1, RBM26, BTBD7, MAST4, BMPR2, WAC, CSNK1A1, TVP23B, DDX21, YAF2, PIGA, RYBP, AP2B1, BOD1L1, FHIP2A, RAC3, ZFP36L2,
KLF12, DNAJB9, SLC1A2, TMEM106B, PIGM, LATS2, TNKS2, ATPAF1, ACTR2, ANTXR2, CERT1, ARHGEF12, FBXW11, MORC3, ATP6AP2, FAM91A1, MTMR4, ZNF786, STAM2, CD55, ZNF320, SSH2, LRIF1, AMOTL2, ATP13A3,
HMGCR, SSX2IP, SRPRB, AKT2, NR6A1, GPRASP3, CCDC71L, NIPA2, LPP, CMTM4, TRAM1, SLC7A1, DENND5B, NEK7, RFK, STX11, CBLB, SNRPE, ATP6V1A, PPP1R12A, ZBTB34, OBI1, SLC6A15, KHNYN, GATA6,
DAD1, CBX5, FABP5, PHAX, RNF19A, RAD23B, NF2, PRPF39, CCNJ, KMT2A, LAMP1, SON, LBR, EIF4A1, AKAP5, PRKD3, DLAT, GSK3B, SELENOT, MXRA7, CHMP3, PDLIM1, LCOR, PI4K2B, MAP1A,
TMEM33, GCNT4, GATAD2A, AC244197.3, DPH3, SAMD9, MFAP3, DFFA, CCAR1, BCL2, RNGTT, TXNRD1, UFM1, SEPHS1, RAB3IP, NUCLEOLIN, TMPO, JOSD1, RPL22, CLDN12, ZSCAN25, MED13, ANXA4, DCLRE1B, ATRN,
NPEPPS, B3GNT2, PDE4D, ACSL4, GPD2, RAC1, CRIPT, TAC1, BNIP3L, C18orf32, YWHAB, WBP2, PIM1, ATMIN, ADNP, NCOA3, SLBP, AKAP1, PSMB5, POU2F1, NEK9, SEC24B, EEA1, ZEB2, PHC3,
ARNT, SLC8A1, SC5D, TRERF1, MEGF10, SCHIP1, CPSF2, SUN1, NECAB1, PLEKHA1, ARHGAP29, AGO2, NUP58, CHD9, CD48, CREB1, RIF1, MAGI1, SFRP1, DIXDC1, SPRED1, RPS29, RAPGEF2, RNF138, ZNF704,
HIGD1A, PAQR3, MFAP5, ZNF146, IFNAR1, COL4A1, RASSF5, DENND4C, PDK1, IQGAP1, AEBP2, TMED7, H2AZ1, SLC1A3, UBXN4, NT5C3B, RNF38, SACM1L, CCNG1, PLS3, ZFAND3, RAB8B, GABARAPL1, XRN1, RFX3,
PRPF40A, PTPRB, MIS18A, VPS13C, UBQLN1, CYLD, RFTN1, USP22, AP1G1, PRDM4, TRIO, KMT5B, PEA15, PRR14L, AXL, PHACTR2, LIFR, ZNF70, CDC42BPB, TIMP3, CCN2, ID4, RAI14, NPC2, LCORL,
FMNL2, USP15, RCBTB1, SMCR8, SMCHD1, DNAJB6, XPR1, ASXL2, C5orf22, AFF4, CD109, PRRX1, DENND4A, CEP55, PTPRT, ABHD2, CREM, CD93, EXT1, TOP2A, RBMX, SCRN1, LYPD3, DCLK1, HMGN5,
OSBPL8, NAV3, ZDHHC7, TIA1, C1D, TJP2, FBXL19, SUGT1, ZNF618, GLIPR1, RSBN1L, GAB1, KITLG, PDE12, FBXO28, SIRT3, IFNLR1, SLC41A3, PREPL, FZD6, ARCN1, PDGFRA, TFAM, NCAM2, SRI,
FOXK2, COL6A3, ABAT, NME7, DPPA4, BCAS2, PCLAF, RRP1B, ARSJ, TRIM22, TMEM47, OGT, HOOK3, RAB22A, HSDL1, AASDHPPT, SLC12A2, LMBRD1, PRKAA2, IRS2, SRSF1, USP46, SOCS3, AIDA, ETV1,
RRP15, IGF1R, TNFRSF10D, CLOCK, KLHL31, ARID4B, MYCN, PPP1CC, MMGT1, CFL2, PHLDA1, DBT, AMOT, SOBP, CTBP1, QKI, HSPE1-MOB4, ZNF518A, PTPRF, PIP4K2A, ANP32B, TRMT1L, ATP8B2, NDFIP1, RIN2,
RAP2A, PRKAR2B, KPNA4, HECTD1, TMEM248, HDIP1, PPP4R2, DIP2C, ZNF480, GCA, QRICH1, NUSAP1, CNTNAP4, APBB2, ITGAV, UBL3, RBM48, RRP36, TMED10, KHDRBS1, TMEM237, FBXO32, LDHA, NAA30, HAS3,
GLCCI1, ZBTB33, GNB4, ATRX, DENND6A, H3-3A, NME5, SESTD1, GNS, WDR44, BCLAF1, PHF12, LBH, GTF3C4, NDST1, SELENOF, CREB3L2, CEMIP, CDC50B, EGLN1, TBC1D15, ARID3A, CLK4, CAVIN2, ANKRD17,
RAB10, NPC1, SENP3-EIF4A1, FAM168B, NRP1, TPM2, ZNF518B, RABGGTB, STOM, KIF26B, TWSG1, RUBCN, DPP8, CNTLN, UBE2E1, SRSF6, POMP, AC009879.3, SYP, GMFB, RYR2, DDT, NUP160, BTAF1, EGR3,
LIMK2, PSAT1, ZEB1, PGRMC2, PCDH9, YAP1, UBE2B, RNF166, BCL2L11, SMAD2, ASXL1, RAB11FIP1, VASH2, PHF20, HDDC2, FGD4, INPP5F, SNRNP27, GNG12, PPP1CB, PBRM1, LMO4, DCTN6, G3BP2, SAMSN1,
PARP14, OTUD1, PICALM, ZC3H12C, PYGL, TCF4, MIB1, TNPO3, COX10, PCGF5, NECAP1, TMTC3, RSRP1, CCDC47, PLEK, RAB21, YRDC, GPM6B, ANXA5, USP1, NR2F1, CDC6, ZSCAN2, OSTC, TM9SF4,
ATF7, SH3BP5, ASAP1, MAP1B, CSGALNACT2, UBE2N, AC091167.2, HNRNPH3, SRP9, SLC25A24, ZNF207, ELAVL2, LNPK, TMEM243, ZNF580, TENT5C, SF3B1, MZT1, ATF7-NPFF, PSIP1, ZNF281, LAT2, CYFIP2, ZNF791, SLC44A1,
SLC31A1, DEPTOR, AP3M1, TPM1, DCAF5, ZNF770, TIGAR, BZW1, RRM2, ADIPOR2, HACD3, ATF2, KLF4, DNAJC10, ACSL3, ADGRL4, CREBRF, RNF111, ZNF655, SERPINB9, FHL1, GNA12, STC2, BNIP3, QTRT2,
RASGEF1B, LOX, BMF, SECISBP2L, WDR45B, ZBTB21, CSPG5, OXR1, IPO9, DDX5, MARCHF7, SERPINB2, ALDOC, PBX1, ZNF687

microRNA: hsa-miR-409-3p
